Cell type: retinal rod cell, eye
Species: Homo sapiens
Database: Human Reference Atlas ASCT+B tables
Located in: outer nuclear layer
Organ: eye
References: https://doi.org/10.1016/j.cell.2019.01.004; https://doi.org/10.1016/j.exer.2016.01.002

Gene markers (8):
- RHO (rhodopsin)
- GNB1 (G protein subunit beta 1)
- NR2E3 (nuclear receptor subfamily 2 group E member 3)
- SAG (S-antigen visual arrestin)
- GNGT1 (G protein subunit gamma transducin 1)
- PDC (phosducin)
- GNAT1 (G protein subunit alpha transducin 1)
- NRL (neural retina leucine zipper)

Protein markers (1):
- rhodopsin
